Gene set: SM(d18:1/14:0)
Species: Homo sapiens
Database: Harmonizome dataset HMDB Metabolites of Enzymes
Link: http://www.hmdb.ca/metabolites/HMDB12097
Set type: metabolite
Association: protein-metabolite associations by manual literature curation
Measurement: association by literature curation

Genes (48):
SMPD4, PIGC, PIGG, B3GAT1, PLCD3, PIGL, GLTP, PIGM, PSAP, PLEKHA8, PIGF, B3GALT5, PIGS, GLTPD2, B3GNT5, ENPP7, PIGT, PIGN, SMPD2, GPAA1, SMPD1, PIGH, CPTP, PIGV, GM2A,
SAMD8, PIGX, CD1D, PLEKHA8P1, NPC2, PIGU, GBGT1, CD1E, PIGW, PIGO, GBA2, SMPD3, CD1C, PIGK, PIGY, PIGB, CD1A, CD1B, PIGA, LBP, PIGQ, PIGZ, PIGP
